Organism: Homo sapiens
Source: Gene Ontology annotations
Aspect: biological process
Evidence codes: IEA electronic annotation

Genes annotated directly: involved in, IEA (4):
- CDH1 (cadherin 1)
- FBXO2 (F-box protein 2)
- MDM2 (MDM2 proto-oncogene)
- USP8 (ubiquitin specific peptidase 8)

GO term: regulation of protein catabolic process at postsynapse, modulating synaptic transmission
Any process that modulates synaptic transmission by regulating a catabolic process occurring at a postsynapse.
Identifier: GO:0099576
Parent terms: is a regulation of protein catabolic process; is a postsynaptic modulation of chemical synaptic transmission
